# Pancytopenia

Organism: Homo sapiens
Source: Harmonizome dataset DisGeNET Gene-Disease Associations
Set type: disease
Association: gene-disease associations curated from genetic association studies
Measurement: genetic association by data aggregation from genome-wide association and other genetic association studies

Genes (244):
STAT4, FHIT, IL18, IL6, WRN, NLRC4, FANCB, SPG7, WT1, TFRC, FANCM, NABP2, TNFSF11, IL2, FLT1, FANCF, CD34, GPT, TINF2, KLRC4-KLRK1, VPS45, RAD51, TP53, BCOR, TRIM13,
FANCD2, LMBRD1, PTEN, TTR, SAMD9L, TGFB1, CD1D, CD40LG, NRAS, STN1, TNFRSF14, TERF1, XIAP, PCCA, KMT2A, CARTPT, SLC26A4, SAA1, PML, WRAP53, IL3RA, SF3B1, ATR, PRB1, FARSB,
EPO, DOT1L, DHFR, MSN, PCCB, RAD51C, IFNG, ATG5, CD59, G6PD, TCL1A, FANCL, MGMT, NHP2, HP, SRI, PRKAR1A, FIP1L1, JAK2, ADA, TALDO1, SH2D1A, BTK, PARN, MAD2L2,
NPM1, MYSM1, RTEL1, KIR3DL1, ROR1, KRAS, MPIG6B, U2AF1, SMAD2, TCIRG1, ITK, DUT, SAA2, IL11, E4F1, FLT3LG, ELANE, TPMT, ERCC6L2, MAP3K7, IRF2BP2, ATXN1, PSTPIP1, GPI, FANCI,
IDS, RFX5, STAT5B, RPS19, HLA-DRB1, SLC22A1, FAAP20, BUB1, BCR, FANCA, PTPRC, ACD, FUS, HOXA11, LIG4, SLURP1, RHOJ, FANCC, GBA1, ABL1, MECOM, STK11, GLB1, ZBTB16, HDAC9,
CRP, FANCG, POU2F1, GEM, RARA, EXOC3L2, VCAM1, RAB27A, PTGDS, BRCA2, ETV6, CD48, TSN, UBE2T, SIRT1, SCT, KLRK1, TRAF6, NUMA1, RIPK1, SAMD9, ALDH2, NABP1, ADH5, RPL27A,
FANCE, FUT1, MOCOS, IL15, GATA2, SBDS, UQCRFS1, XRCC2, STAT3, CXADR, TPP1, MYH9, TBX21, RFXAP, HAVCR2, TET2, THPO, PALB2, LIPA, RPS14, S100B, RFXANK, CPT2, ATM, RUNX3,
GSTM1, TBXAS1, SLC46A1, CTC1, TBL1XR1, MTHFD1, DERL1, CSF3, MPL, RBM45, ITCH, BRCA1, BRIP1, CALR, CUX1, RNASEH2A, SLC17A5, DKC1, EFL1, RECQL4, XRCC4, IVD, IKZF1, DOCK4, S100A1,
ANPEP, SP110, MMAB, F2, RASA3, TCN2, ASXL1, DGKZ, RUNX1, ERG, SRP54, HLA-DQA1, TNF, SCARB2, TERT, ITGA2B, OSTM1, SPSB1, CASR, PRF1, CSNK1A1, PGM3, COG6, TNFRSF8, MMAA,
CSF2, NHEJ1, SLX4, DCPS, CIITA, FGF2, DNAJC21, ARR3, FOXP3, NR1I3, MTX1, MPO, MMUT, CDC73, TNFRSF4, G6PC3, CD40, MRPS7, COQ2

Link: https://www.disgenet.org/browser/0/1/0/C0030312
